# 2-deoxyglucose-6-phosphatase activity

Organism: Arabidopsis thaliana
Source: Gene Ontology annotations
Aspect: molecular function
Evidence codes: IEA electronic annotation

Catalysis of the reaction: 2-deoxy-D-glucose-6-phosphate + H2O = 2-deoxy-D-glucose + phosphate.

Genes annotated directly (1):
- AT2G38740 (Haloacid dehalogenase-like hydrolase (HAD) superfamily protein): enables, IEA

Identifier: GO:0003850
Parent terms: is a sugar-phosphatase activity
